Organism: Escherichia coli K-12
Source: Gene Ontology annotations
Aspect: molecular function
Evidence codes: IBA biological aspect of ancestor; IDA direct assay; IEA electronic annotation

Genes annotated directly (1):
- folD: enables, IDA PMID:25988590; IEA; IBA

GO term: methenyltetrahydrofolate cyclohydrolase activity
Catalysis of the reaction: 5,10-methenyltetrahydrofolate + H2O = 10-formyltetrahydrofolate.
Identifier: GO:0004477
Synonyms: 5,10-methenyl-THF cyclohydrolase activity
Parent terms: is a cyclohydrolase activity
